SCO2
Homo sapiens, Harmonizome dataset Pathway Commons Protein-Protein Interactions

SCO2 cytochrome c oxidase assembly protein. Cytochrome c oxidase (COX) catalyzes the transfer of electrons from cytochrome c to molecular oxygen, which helps to maintain the proton gradient across the inner mitochondrial membrane that is necessary for aerobic ATP production. Human COX is a multimeric protein complex that requires several assembly factors; this gene encodes one of the COX assembly factors. The encoded protein is a metallochaperone that is involved in the biogenesis of cytochrome c oxidase subunit II. Mutations in this gene are associated with fatal infantile encephalocardiomyopathy and myopia 6. [provided by RefSeq, Oct 2014] (NCBI Entrez Gene Database, 9997)

Link: http://www.ncbi.nlm.nih.gov/gene/9997
Set type: interacting protein
Association: protein-protein associations from low-throughput or high-throughput protein-protein interaction data
Measurement: association by data aggregation

Genes (639):
TOR1AIP1, SLC25A18, IMPDH2, COXFA4, PHGDH, DYNC1LI2, ATR, RDH13, SYNGR1, CIP2A, PDZD2, STOML2, HADHB, SLC3A2, SDK1, HAX1, SDF2L1, VDAC3, IPO8, RAD23B, RTN4, ZMPSTE24, SNRPF, TMED10, COPG2,
MICOS13, WDR6, GIGYF1, VAC14, MAT2A, RPL31, SLC25A33, CSPP1, CLPTM1, CHD4, CLN6, RPL36, LPCAT1, TMX1, MED20, USP7, ATP1A1, TNS2, VCP, LMAN1, RFT1, TNPO1, OSGEP, CEPT1, IARS1,
FANCI, NOMO1, PFKP, RPL5, CYCS, XYLT1, PPP6C, AP1G1, NDUFS7, HSPD1, GCN1, LARS1, GPAT4, MED14, SLC25A22, POLR2B, APMAP, TBCD, RPL26, FAM186B, ATP5F1B, DYNC1LI1, RAI14, HNRNPM, RPL13,
RIDA, DNAJA4, RSU1, HAUS5, DHRS7B, PHB1, SACM1L, PRKDC, DDB1, YWHAB, LYPLAL1, RPSA, TUT4, DARS1, DAD1, KPNB1, PARVB, ACACA, STT3A, MED17, MED4, FOXK2, PARVA, PPP2R5C, CANX,
RPS6, GNPAT, TARS2, ZC3H15, COPA, CALM1, TIMM44, BZW1, HNRNPD, POLR2H, MOGS, RDH11, ATP5F1C, AMOTL2, ATP1B3, TTN, MED27, SEC22B, GOLGA2, MON2, AGK, RPS4X, CLTA, RAB2A, TMED9,
ATP5MG, CSTF1, NUP210, SMC3, EPHX1, HSPA8, SLC25A3, TUBB2B, EIF3B, PRPF8, SLC25A21, MED8, VDAC1, SLC25A5, RAB1B, MARS1, MAX, ECPAS, TUBGCP3, RPS28, PABIR2, C1QBP, SSR1, MAP3K3, UBE4B,
RPL27, SERBP1, FOXK1, CEP170, MAIP1, FAM162A, AGPS, IRS4, RPN1, TOMM22, UBE2S, DNAJB1, RFC3, SLC25A1, GLUD1, ABCE1, PPT1, HEATR1, TP53, PSMD2, EEF1G, RAB11A, TIMMDC1, PPP2CB, CAPRIN1,
RPL15, SEC61B, PGAM5, RPL6, CYP51A1, CAVIN3, ALDH3A2, TUBGCP2, PGRMC2, TUBB3, ATP5MK, LZTR1, CHCHD3, ST13, TRIM28, STOM, IRAK1, HSD17B12, TAGLN2, COPB1, RAB11FIP5, TFRC, CHCHD6, EIF3H, NOP58,
EIF3I, RAB21, ATP5PD, PI4KA, MLH3, MAGED1, MDN1, RPL7, SUGP1, ATAD3C, ABHD12, SLC16A1, EEF1B2, LAGE3, MLF2, NOMO3, RAB5C, MLLT11, SCFD1, XPOT, KIF25, SLC25A19, GTF3C6, YWHAQ, PHKA1,
SEPTIN9, TXN, MMS19, SCP2, ATAD3A, SRP72, RAB6A, SRSF2, ROBO2, TM9SF4, TIAL1, VAMP3, TMEM33, ATP6V1E1, CCT2, RPS7, KPNA2, GTF3C1, NDUFS2, RHOT2, CSE1L, RAB14, MAD2L1, MED12, PQBP1,
NIPSNAP1, C3, VIM, RIMS2, PGRMC1, UFL1, TMED2, ATP2B4, SRPRB, RPL35, DDX20, LAMP1, HSP90AB1, HSPA4, ATP5F1D, PPIB, SPTLC2, HADHA, PARP1, CCT4, MICALL2, HLA-C, SLC37A4, DDX6, CCT5,
XDH, SCAMP3, MED25, RPN2, NLRX1, YBX1, IFIH1, XRCC6, PTRH2, RBBP4, SLC25A10, UNC45A, PELO, CUL3, PABPC1, HSP90AA1, IK, RPL17, SYNJ2BP, HNRNPK, RAD23A, ARFGEF2, SBDS, SEC61A1, LONP1,
XPO5, STAT1, GCDH, TRAFD1, CYB5B, NDUFAF3, NDUFA8, PSMC6, HSPBP1, MED29, TNPO3, PTOV1, HNRNPF, SRP68, GTF3C3, RPL3, RPL8, ACSL3, DHRS7, RPL24, ATP2A2, NDUFA7, XRCC5, CAVIN1, MED26,
DPM1, RHOT1, DYNC1I2, HACL2, RPL12, FAF2, SKP1, EIF4A1, MIPEP, DNAJA1, PHKA2, TMEM109, LMAN2, DNAJC7, ARCN1, MAGED2, CCDC85C, LMO7, PSMD3, NDUFA5, TECR, NEDD1, LMNA, ATXN10, HSPA1B,
BAG2, RPL23, M6PR, EEF2, SDF4, DOCK7, ATXN2L, GDPD1, RPL18, NONO, NAV2, GID8, AURKB, NUCLEOLIN, MYC, AUP1, CCT7, UQCRC2, TOMM70, PSMC5, RCN2, PTPN1, PHB2, MGME1, MTDH,
ATP5MF, CLPP, RIN3, CLPX, AKAP8L, TMEM161A, CLPB, BCAP31, STT3B, HECTD1, DYNC1H1, SPTLC1, PPP6R3, MFGE8, NCLN, ASPM, AFG3L2, SUCLA2, RAB4A, KLHDC2, SLC39A7, RBBP7, LRRC59, RHBDD2, APP,
DNAJB11, IMMT, NDUFA13, RPL4, TJP1, HSPA4L, RPLP1, SLC25A11, RPL29, STAT3, COX4I1, RPS14, PSMC2, RAB5B, TIMM23, ERP44, ZNG1F, CHP1, TUFM, RPLP2, PPP2R5E, WRNIP1, PTGES2, MTHFD2, HYOU1,
TUBA1B, MTA1, TMEM205, TTC1, ATAD3B, FKBP8, COMT, RAF1, PTPN14, SMC1A, MED15, CCDC47, YWHAG, PPP2R1B, AIFM1, SFXN1, PSMD6, RPL22, HSPH1, SDHA, HUWE1, ALG1, MED9, CCT3, TUBB4B,
ARL8A, ACTB, TRABD, TRAP1, ACSL4, COPB2, UQCRC1, HIGD1A, TTI1, MTA2, SLC25A12, BAX, TRIP13, ATP5PF, THOC2, VKORC1, EPRS1, SSR3, LIMS2, VAPA, SV2A, VDAC2, TANGO2, CAD, PCBP1,
KNDC1, TIMM10, SEC31B, MTX1, LMBR1, ATP5PB, COX5A, HACD3, STUB1, DDOST, TNPO2, FAR1, DHCR7, TM9SF2, ELOB, TIMM50, DNAJB12, YME1L1, ATP5F1A, MED13, PPP2CA, UBC, RPS3A, LETM1, IKZF2,
NDUFAF4, SLC7A5, ADRM1, RANBP1, UBE2C, IL4R, SF3B3, ARL8B, ASPH, LRPPRC, ACSL1, NUP205, DNAJC11, NRXN3, PPP2R1A, RPLP0, FDFT1, SLC1A5, COX17, BZW2, TUBA1C, RUVBL2, PRKAR2A, SPR, MRPL53,
RPL14, ESYT2, CPT2, HSPA6, VAT1, TMPO, CERS1, STX7, NSDHL, RPL23A, CDIPT, RCOR3, RAB10, ERBIN, ILK, CCNC, SSR4, RAB7A, IPO7, ERLIN2, RPL19, TUBA1A, ARFGEF1, CCT8, CYB5R3,
YWHAZ, UBA52, RPL21, TUBB4A, PIN4, NPEPPS, CCT6A, PNKD, HM13, CLCC1, COX6C, RANBP9, TBC1D15, RPS27, PIKFYVE, GATAD2A, B3GNT1, BSG, NUP93, CNMD, SCCPDH, S100A11, XPO1, NDUFS3, NAP1L1,
RAB8A, FASN, GTF3C5, SPAG5, GANAB, CDV3, EMD, TIMM13, TUBA4A, SLC25A6, ESYT1, CDK19, PHKG2, KRTCAP2, TUBB2A, PCBP2, RUVBL1, ARSB, TUBB6, PYCR2, FANCD2, TCP1, SPEG, ZNF568, KDELR2,
MBD3, ATP5PO, PCYOX1, ACOT8, MED24, RARS1, CFL1, SLC2A1, IQCE, DRG1, NRF1, HNRNPH1, THY1, STAT2, GNB3, STIP1, MED23, UBE3C, SMC4, MED16, SLC25A4, POLDIP2, DNAJA2, TUBB, CDC42EP1,
SPATA31E1, ALYREF, HNRNPDL, PCNA, CNNM3, EIF2S1, YWHAE, SLC25A13, CCDC124, MED13L, POLR2A, LIMS1, OSBPL8, ELOC
